Organism: Homo sapiens
Source: CellMarker 2.0
Tissue: Bronchoalveolar system
Condition: normal

Marker genes (2):
- IRF7 (interferon regulatory factor 7): experiment (PMID 32983174)
- LILRA4 (leukocyte immunoglobulin like receptor A4): experiment (PMID 32983174)

Cell type: Plasmacytoid dendritic cell(pDC), Bronchoalveolar system
Cell Ontology: CL:0000784
Papers: Re-analysis of Single Cell Transcriptome Reveals That the NR3C1-CXCL8-Neutrophil Axis Determines the Severity of COVID-19. Frontiers in immunology 2020 (PMID 32983174)
